microRNA set: DNAJC19P9
Species: Homo sapiens
Database: miEAA, NPInter mature

microRNAs (1):
- hsa-miR-155-3p
